# Retrograde ejaculation

Organism: Homo sapiens
Source: Human Phenotype Ontology gene annotations

The emission of semen and seminal fluid into the bladder instead of through the penis during orgasm.

Genes with this phenotype in their diseases (2):
- DBH (dopamine beta-hydroxylase): Dopamine beta-hydroxylase deficiency (ORPHA:230, frequent); orthostatic hypotension 1 (OMIM:223360, 2/2)
- SKOR2 (SKI family transcriptional corepressor 2): Valence-Farazi cerebellar ataxia syndrome (OMIM:621386, 2/2)

Identifier: HP:0012877
Parent terms: is a Abnormal ejaculation
